GO term: negative regulation of MyD88-dependent toll-like receptor signaling pathway
Species: Gallus gallus
Database: Gene Ontology annotations
Description: Any process that stops, prevents, or reduces the frequency, rate, or extent of MyD88-dependent toll-like receptor signaling pathway.
Identifier: GO:0034125
Synonyms: negative regulation of MyD88-dependent TLR signaling pathway; negative regulation of MyD88-dependent toll-like receptor signalling pathway
Parent terms: is a negative regulation of toll-like receptor signaling pathway; is a regulation of MyD88-dependent toll-like receptor signaling pathway
Regulates: negatively regulates MyD88-dependent toll-like receptor signaling pathway
Aspect: biological process
Evidence codes: IEA electronic annotation

Genes annotated directly (2):
- SMURF2 (SMAD specific E3 ubiquitin protein ligase 2): involved in, IEA
- SMAD6 (SMAD family member 6): involved in, IEA
